GO term: visual perception
Species: Canis lupus familiaris
Database: Gene Ontology annotations
Description: The series of events required for an organism to receive a visual stimulus, convert it to a molecular signal, and recognize and characterize the signal. Visual stimuli are detected in the form of photons and are processed to form an image.
Identifier: GO:0007601
Synonyms: sense of sight; sensory visual perception; vision
Parent terms: is a sensory perception of light stimulus
Child terms with annotated genes: detection of light stimulus involved in visual perception (14)
Aspect: biological process
Evidence codes: IBA biological aspect of ancestor; IEA electronic annotation; ISS sequence or structural similarity

Genes annotated directly (4):
- CABP5 (calcium binding protein 5): involved in, IBA
- GPATCH11 (G-patch domain containing 11): involved in, IBA
- GUCY2F (guanylate cyclase 2F, retinal): involved in, IBA
- RPGR (retinitis pigmentosa GTPase regulator): involved in, ISS

Genes annotated directly: involved in, IEA (47):
PDE6B, CNGB1, UNC119, CRYBA2, GRK1, IMPG1, TH, OPN1SW, ARR3, TRPM1, PDE6G, PDE6A, CRYBA1, CNGB3, KCNK9, RS1, ATF6, RHO, IMPG2, GNAT2, PRPH2, MYO7A, OPN4, CRYGB, BBS2,
OPN1LW, NYX, RRH, RDH11, CRYAA, LOC609894, OPA3, ABCA4, RD3, ROM1, RGR, GUCA1C, OPN5, GPR179, CRYGA, SLC24A1, CABP2, GNAT1, PDE6H, CACNA1F, RDH12, COL1A1

Genes annotated directly: involved in, IBA; IEA (15):
- GUCA1B (guanylate cyclase activator 1B)
- GUCA1A (guanylate cyclase activator 1A)
- CRYGS (crystallin gamma S)
- PDE6C (phosphodiesterase 6C)
- NXNL2 (nucleoredoxin like 2)
- CRYBB3 (crystallin beta B3)
- CRYGC (crystallin gamma C)
- CRYBB1 (crystallin beta B1)
- CABP4 (calcium binding protein 4)
- ADGRV1 (adhesion G protein-coupled receptor V1)
- CRYGN (crystallin gamma N)
- CRYBA4 (crystallin beta A4)
- CRYBG3 (crystallin beta-gamma domain containing 3)
- CRYBB2 (crystallin beta B2)
- CRYGD (crystallin, gamma D)

Further genes annotated to more specific terms (9):
- CACNA2D4 (calcium voltage-gated channel auxiliary subunit alpha2delta 4)
- CCDC66 (coiled-coil domain containing 66)
- CEP250 (centrosomal protein 250)
- GNAT3 (G protein subunit alpha transducin 3)
- GRM6 (glutamate metabotropic receptor 6)
- PRCD (photoreceptor disc component)
- RGS9BP (regulator of G protein signaling 9 binding protein)
- RPE65 (retinoid isomerohydrolase RPE65)
- TULP1 (TUB like protein 1)
